Organism: Mus musculus (genes given as human orthologs)
Source: Harmonizome dataset MPO Gene-Phenotype Associations
Set type: phenotype
Association: gene-phenotype associations from phenotyping studies of knockout mice
Measurement: association by various assays depending on phenotype

Genes (26):
- PLEC (plectin)
- GNPAT (glyceronephosphate O-acyltransferase)
- CNTNAP1 (contactin associated protein 1)
- LAMA2 (laminin subunit alpha 2)
- SH3TC2 (SH3 domain and tetratricopeptide repeats 2)
- PARP10 (poly(ADP-ribose) polymerase family member 10)
- CANX (calnexin)
- PMP22 (peripheral myelin protein 22)
- FGD4 (FYVE, RhoGEF and PH domain containing 4)
- LPIN1 (lipin 1)
- PRX (periaxin)
- EBF2 (EBF transcription factor 2)
- CD86 (CD86 molecule)
- LEP (leptin)
- ERBIN (erbb2 interacting protein)
- FIG4 (FIG4 phosphoinositide 5-phosphatase)
- EGR2 (early growth response 2)
- PHYH (phytanoyl-CoA 2-hydroxylase)
- GARS1 (glycyl-tRNA synthetase 1)
- TNR (tenascin R)
- LRSAM1 (leucine rich repeat and sterile alpha motif containing 1)
- NDRG1 (N-myc downstream regulated 1)
- CCR10 (C-C motif chemokine receptor 10)
- CACNB4 (calcium voltage-gated channel auxiliary subunit beta 4)
- NFASC (neurofascin)
- NRCAM (neuronal cell adhesion molecule)

Gene set: decreased nerve conduction velocity
A reduction in the speed at which electrical signals propagate along the axon of a neuron. (Human Phenotype Ontology, HP_0000762)
Link: http://www.informatics.jax.org/searches/Phat.cgi?id=MP:0008814
